Gene list: NCI-H847
Species: Homo sapiens
Database: Harmonizome dataset Klijn et al., Nat. Biotechnol., 2015 Cell Line Gene CNV Profiles
Description: disease: carcinoma; classic small cell lung cancer (lung primary) (Cell Line Ontology, CLO_0008123)
Set type: cell line
Association: gene-cell line associations by copy number variation of gene across cell lines
Measurement: copy number variation by microarray

High copy number (1641):
EYA1, SH2D5, FUCA1, HP1BP3, EIF4G3, MIR1256, LINC00161, PRDM2, PDPN, KAZN, CHGA, D21S2088E, SLC12A5, NCOA5, CNR2, SNTG1, TRMT6, CHGB, MCM8, SLA2, TGIF2-RAB5IF, MYL9, RAB5IF, TGIF2, FERMT1,
LRRN4, NDRG3, TTI1, CRLS1, VSTM2L, CTNNBL1, NORAD, DSN1, MTCL2, CNBD2, SCAND1, PHF20, XKR7, LOC100287792, LINC00489, TTLL9, PDRG1, TLDC2, SAMHD1, KIF17, FAM241A, CASC8, POU5F1B, HMGCL, SFN,
GPN2, ZDHHC18, PIGV, SLC9A1, MIR3118-3, GPATCH3, ARID1A, HSPG2, SCARNA1, PPP1R8, MIR3118-1, ANKRD20A12P, MIR3118-2, NR0B2, RPA2, THEMIS2, PTPRU, MYC, CNKSR1, CATSPER4, ZNF593, TRNP1, OSTCP2, KDF1, TENT5B,
NUDC, FCN3, MECR, STX12, IFI6, SMPDL3B, FAM76A, FAM110D, XKR8, SRSF4, WDTC1, TMEM200B, CD164L2, ECE1, CELA3B, MIR1976, MAP3K6, BAGE4, BAGE5, BAGE2, BAGE3, LDLRAD2, RPS6KA1, BAGE, FGR,
DNAJC8, RHD, ATP5IF1, EPHA8, PHACTR4, UBXN11, ZBTB40, WASF2, MACO1, CEP85, SH3BGRL3, RHCE, CROCC, GPR3, SYTL1, RCC1, HMGN2, SNORA73B, SELENON, AHDC1, DHDDS, PTAFR, SNORA73A, PDIK1L, SESN2,
SNHG3, CD52, SYF2, MAN1C1, RSRP1, C1QA, TRNAU1AP, TMEM50A, RAB42, SNORD99, SNORA61, SNHG12, SNORA16A, SNORA44, EPB41, TEX46, LDLRAP1, WNT4, SLC30A2, TRIM63, CDC42, LIN28A, EXTL1, LUZP1, MIR3115,
HTR1D, KDM1A, MIR4419A, LOC646471, MTFR1L, CELA3A, EPHB2, LINC00339, TMEM222, ARHGEF10L, AUNIP, CRYBG2, PAQR7, PAFAH2, LOC100130876, STMN1, PADI6, ZNF683, RNU6-48P, LOC644961, RCC2, PADI4, OPRD1, DCDC2B, EIF3I,
IQCC, TMEM234, GOLGA5, CCDC28B, TXLNA, C1QB, C1QC, MIR4684, MED18, MIR663B, LCOR, MFAP2, ACTL8, LINC01141, VWA5B1, TAF12, MTMR9LP, EYA3, FAM167B, ATP13A2, CAPZB, SPCS2P4, PITHD1, UBR4, SLIT1-AS1,
GALE, LYPLA2, RPL11, YTHDF2, ELOA-AS1, ELOA, MIR4253, USP48, SLIT1, LOC100506801, MIR3917, UBXN10, ESPNP, HNRNPR, PAX7, PLA2G2C, MST1P2, RNU1-3, FAM231A, PADI2, CROCCP2, LOC644083, SLC66A1, KPNA6, GMEB1,
RNU11, LCK, FAM229A, HDAC1, MARCKSL1, C1orf94, FAM231B, NBPF1, SDHB, HCRTR1, PEF1, LOC440570, TSSK3, AKR7A2, MIR4418, MIR1290, IGSF21, ID3, MST1L, FAM231C, RNU1-4, E2F2, MDS2, RAP1GAP, SNORD103A,
NECAP2, IFFO2, ALDH4A1, EEF2, SNORD37, CROCCP3, ALPL, MIR3675, SRSF10, MYOM3, PUM1, ZNF436, TINAGL1, MIR378F, PNRC2, RNU1-1, ZNF436-AS1, MAP2K2, TMCO4, KLHDC7A, MIR4695, LOC400743, PADI3, EMC1, SNORD103C,
PRO0611, PLA2G2F, EFHD2, TAS1R2, TMEM39B, MIR5585, OTUD3, NIPAL3, LOC100506730, NCMAP, ASAP3, BSDC1, LOC284632, NBPF3, PADI1, SPATA21, PIAS4, SZRD1, ZBTB7A, FBXO42, MIR4254, SERINC2, LOC100506985, CPLANE2, SRRM1,
IL22RA1, FAM201B, KHDRBS1, RCAN3AS, CLIC4, FNDC5, YARS1, NHSL3, CAMK2N1, MUL1, MIR3972, MATN1, MATN1-AS1, PTP4A2, SNORD103B, RCAN3, COL16A1, LOC100128568, TCEA3, STPG1, RNU1-2, PLA2G2D, LOC100134240, PLA2G2E, MICOS10-NBL1,
MLLT1, RNF186, MICOS10, ADGRB2, GRHL3, IFNLR1, SDC3, S100PBP, HPCA, TMEM54, CDA, RANBP3, TUBB4A, RFX2, DENND1C, AZIN2, FAM43B, PINK1, AK2, PLA2G5, MRTO4, AKR7A3, AKR7L, ANKRD30BP2, BPY2C,
CDY1, TTTY17C, DAZ3, DAZ4, GOLGA2P3Y, TTTY3, TTTY4C, CSPG4P1Y, SLC25A23, BPY2B, TTTY3B, TTTY17B, TTTY4B, CDY1B, GOLGA2P2Y, CRB3, ZNF285CP, LDC1P, FHAD1, LINC01226, SYNC, RNF19B, CREB3L3, FABP3, TMEM51,
NBL1, HTR6, NKAIN1, LAPTM5, MCMBP, RUNX3, RBBP4, ZCCHC17, PLA2G2A, CTRC, ACER1, SPEN-AS1, SNRNP40, MIR3940, KHSRP, SLC25A41, KDM4B, GTF2F1, LOC390877, SPOCD1, INPP5F, LOC100130856, PSPN, ALKBH7, SPEN,
DDOST, CLPP, SH2D3A, TMIGD2, FSD1, TRIM62, CAPS, STAP2, MIR4420, CFAP206, SHD, UST, ARHGEF19, SIRT6, CSMD2, FUT5, CELA2B, DDI2, CELA2A, ACSBG2, NR2F6, USE1, OCEL1, MRPL34, TRIP10,
CASP9, PLEKHM2, AZFP, MIR4425, ABHD8, SLC25A34, TMEM82, ANKLE1, TNFSF9, SLC35A1, BABAM1, MPND, GPR108, RBL1, TMEM51-AS1, ANKRD24, PLVAP, GJB7, NDUFA11, ZBTB17, TEKT2, ZBTB8B, UQCRHL, SH3GL1, USHBP1,
FBLIM1, DDA1, GTPBP3, ANO8, SAFB2, HSPB7, SRARP, LINC01590, C6orf120, PHF10, LOC729088, DNAJC16, FUT6, PTPRS, MYO9B, WDR27, DYNLT2, SMIM8, C3, VMAC, EBI3, ADPRS, VAV1, GRIK3, SLC6A1,
EPHA2, NSMCE4A, ERMARD, BAG3, AGMAT, ZNF292, CHAF1A, MIR4746, UBXN6, TINCR, FUT3, ATE1OSP, DUS3L, RPRD1B, ZBTB8A, SLC6A1-AS1, SAFB, CLCNKA, NRTN, CATSPERD, XAB2, PCP2, PET100, TSLIG1, PRR22,
STXBP2, C6orf163, BST2, MVB12A, YJU2, MICOS13, HSD11B1L, RPL36, CAHM, LONP1, COL8A2, HTR1E, STXBP5, EYA2, PHC2, MIR3605, NCDN, ZNRF4, TMEM161B, LINC00242, TMEM232, LINC00574, AFDN, TNFSF14, KIAA0319L,
HEBP2, TMEM161B-DT, TFAP2E, RETN, LINC01561, MIR3145, SPRED2, CGA, MIR548F3, CTXN1, MAP2K7, SNAPC2, LOC729603, TIMM44, LOC154449, NHSL1, TRAPPC5, CAMSAP3, FCER2, PLPP4, ZNF362, MIR4644, SLC22A1, DLL1, HAUS8,
LOC100505727, DPP9-AS1, QKI, CEP43, MIR3939, LRRC3, HTR1A, MCEMP1, RAB9BP1, ULBP3, PTCD2, PPP1R14C, AP3B1, RNASET2, LRRC8E, CSMD2-AS1, HDGFL2, ARFGEF3, HMGB4, HOMER1, TNPO1, ZMYM4, C19orf44, MAP7D1, JMY,
FAM120B, TRAPPC3, CD70, CHERP, PBOV1, SIN3B, NWD1, LSM10, DHPS, MIR4804, LOC100505811, F2RL3, ARHGEF18, ST8SIA4, MIR548P, POLK, GJB4, SMIM7, SLC35E1, PLIN4, ELAVL1, TMEM221, MED26, LRRC38, CLEC4G,
XRCC4, DPP9, GJB5, MYDGF, LRRC3-DT, TPTE, RAET1L, CCR6, RBMY1J, TTTY17A, DAZ2, DAZ1, TTTY6, TTTY4, BPY2, PRY, MRPS27, RAET1K, TSPEAR-AS2, LINC00992, RFXANK, PNPLA6, MIR552, CERT1, SUGP2,
MAST4, FPGT-TNNI3K, MAN2B1, SAXO5, TMEM167A, SCARNA18, ZNF358, BORCS8, TNNI3K, ARID1B, FAM174A, ARMC6, PAM, CLEC4M, MAP3K4, SLC25A42, PIK3R1, SLC25A46, ADGRE1, ZSCAN20, MYO1F, TNPO2, LOC648044, FBXW9, ZNF492,
LYPLA2P2, FLJ22184, IGF2R, ULBP2, WDR83OS, WDR83, COLGALT1, TMEM38A, MIR4255, SREK1, BORCS8-MEF2B, MIR9-2HG, MIR9-2, CD180, CD209, NXNL1, FAM131C, MUC16, POC5, OSCP1, NR2C2AP, UHRF1, TRAP1, LOC100128573, MIR3660,
HGC6.3, HECA, TIPE1, OPRM1, MAST4-AS1, RNF180, SNORD41, PACRG, ANKDD1B, MIR4747, LOC100507477, TRPM2, RAET1E-AS1, FER, DNASE1, MIR3668, UNC13A, PACRG-AS1, NCAN, MCOLN1, RRP1B, HMGCR, LRP11, LOC374890, PRAM1,
MIR640, ERBIN, THRAP3, NEGR1, SUGP1, RAET1G, STK40, MIR4466, PDE4D, EVA1B, MNMIP1, LITATS1, ZNF414, ZC3H12A, ZNF99, NIBAN3, PGLS, GATAD2A, DYNLT1, TMEM161A, EVI5L, ULBP1, SLC27A1, PEX11G, CLEC4GP1,
GJB3, SFPQ, CALR3, ACO2, BCAS1, TFB1M, MIR7-3, MIR7-3HG, AGPAT4-IT1, RASA1, POLR3H, TICAM1, KIF25-AS1, ANKRD34B, TSSK6, DKFZp451B082, FEM1A, ERICH3, GJA4, DLGAP3, PGD, TRIR, PSMB2, ARRDC5, RAB3A,
PLEKHG1, C1orf216, GRM1, AFDN-DT, ARB2A, PMCHL2, MEF2B, NMNAT1, CLDN20, LOC100133050, AIRN, MAP1B, ADGRE4P, AGO1, SLC22A3, CLSPN, PSMB1, FCHO2, MTRNR2L2, DHFR, MAP7, GOLGA2P9, SSBP2, TMEM181, PHF5A,
GUSBP3, LOC100272216, LOC100653061, LOC728093, GTF2H2B, GTF2H2C, SERF1A, SERF1B, GUSBP15, SMA4, SMN2, SMN1, HNRNPM, NAIP, TIAM2, ZNF728, MAU2, PDCD2, TBP, PPIP5K2, GIN1, FAM151B, MPV17L2, RAB32, CPAMD8,
ZFYVE16, MARCHF3, PLIN5, MRPS15, CSF3R, TOB2, LOC653160, LRG1, ECT2L, SLC44A2, HSF2BP, LRRIQ3, UBE4B, PPIL4, OSTCP1, PDE4A, CDC37, MIR1181, BHMT, SCAMP1, SCAMP1-AS1, PDXK, KATNA1, TMEM35B, SYCE2,
OCLN, CCNH, SLC22A2, TM6SF2, GUSBP9, GTF2H2, GTF2H2C_2, LOC647859, NDUFA13, ABRACL, TYK2, MEF2C, YJEFN3, CILP2, ICAM4, ZNF730, LATS1, ICAM5, NOX3, NEGR1-IT1, AGPAT3, PCMT1, EPM2A, SEMA6B, LHFPL2,
CWC27, SLC5A5, MAS1, REPS1, KIF1B, MIR5695, ZMYM1, RTBDN, ADAMTS10, RAET1E, AGPAT4, PDE4C, RPL18A, SNORA68, MIR5697, CMYA5, SYNE1-AS1, MTFR2, IFI30, CLDN14, BCLAF1, LOC731605, PNLDC1, BDP1, PIK3R2,
POU5F2, GLIS1, MRPL18, ATP6AP1L, LOC645434, SAMD5, TENT2, RPS23, SGTB, LOC441179, LINC01558, ZC3H7B, TAGAP, GET3, TCP1, C5orf63, ACAT2, SNORA20, LOC100129518, CCDC28A, AP1M2, LPAL2, SNORA29, LOC100507462, FNDC1,
RRP1, CSTB, ADAMTS19, TXLNB, TMEM242, HAPLN4, SLCO6A1, WTAP, TCP10L2, IPO11, ZBTB2, YIPF1, SNORD138, COX7C, ILF3-DT, SLCO4C1, TEF, CDKN2D, STXBP5-AS1, CHSY3, KRI1, CFAP410, KLF1, ZNF366, KEAP1,
RSPH3, SOD2, DIMT1, GPR31, MIR4756, NDC1, FARSA, GCDH, GINM1, ZNF317, FPGT, MAST1, DNASE2, LINC00308, RBP7, MAP1S, PIN1, PBX4, S1PR5, ESR1, RGS7BP, ANKRD31, SUMO1P1, LHX8, MIR2277,
PLIN3, MSH3, SHISAL2B, LPAR2, ZMYM6, NUP43, SREK1IP1, RNASEH2A, PRDX2, SHPRH, GMIP, FBXO30, IQGAP2, NBPF22P, ASF1B, PRKACA, LOC100507373, CALR, AGO4, AGO3, CCNB1, SCAF8, LOC100507557, LOC100303749, CCDC125,
LRRC70, SMIM12, DNM2, LOC100289495, TRAPPC10, ZDHHC14, FBXL12, BHMT2, CCL25, SV2C, BEST2, KRTAP13-1, TAF9, CDK7, CENPH, KGD4, SNIP1, DNALI1, MACIR, IL27RA, GNL2, FLJ25758, EPS15L1, RMND1, TRAPPC13,
LOC729966, ODAD3, PRKCSH, TRIM23, DCAF15, LOX, MIR4803, F2RL2, RSPO1, MIR4748, LOC284837, CRYZ, EZR, ATG4D, ICAM1, LOC100132735, SLC30A5, JAK3, MAST3, MIR4460, PRR16, AIRIM, SRFBP1, CDCA8, MIR1238,
SLF1, CHAF1B, TYW3, NR2F1-AS1, SYTL3, PPWD1, MIR582, CD320, GADD45GIP1, DAND5, OLFM2, CARM1, CITED2, RAD23A, RAD17, SYNE1, CENPK, ADGRL1, PEX7, EXOC6B, ILF3, OR2Z1, MIR5684, JUNB, TBCA,
FBXO5, MTRF1L, UBL5, MIR1273D, SSBP3, MIR3918, CNN1, ECSIT, HYI, ELOF1, NCAM2, RPS28, NDUFA7, WDR41, HOOK2, ATP13A1, ZC3H12D, MED8, OR7G3, ZGLP1, ICAM3, SZT2, PLG, IQCN, RDH8,
NFIX, ZNF91, RFX1, DCPH1, KIF2A, LRRTM4, SAMD1, C19orf67, C19orf38, IPCEF1, MBLAC2, POLR3G, PRR18, SFT2D1, MIR5584, NHSL1-AS1, ZNF561-AS1, PALM3, HOMER3, KRTAP19-6, KRTAP19-7, KRTAP6-3, KRTAP22-2, ZNF561, KRTAP22-1,
KRTAP6-2, KRTAP6-1, GRIK1, SLC35D3, MBD3L2, MBD3L3, MBD3L4, MBD3L5, LOC729458, ADAMTS6, ATG10, INSR, ZNF729, TULP4, FAM169A, MARVELD2, MIR1202, MROH7-TTC4, MIR4465, KIAA0825, MIR5581, MEAF6, DDX49, RLN3, MROH7,
CENPS, RGL3, KRTAP15-1, TIMM29, YIPF2, TRMT1, KRTAP19-2, KRTAP19-3, KRTAP19-1, KRTAP19-4, MIR638, QTRT1, FCHO1, KRTAP13-4, KRTAP13-3, FBXL17, SUMO4, TAB2, MAP3K5, ZNF429, LINC02901, ADGB, PPAN-P2RY11, P2RY11, EIF3G,
OTP, LINC00313, OR7G2, MYCT1, SMARCA4, SYNJ2, F2R, MTHFD1L, PPAN, SNORD105, SNORD105B, CERS4, OR7G1, SLC6A9, DIO1, GRIK1-AS1, OR1M1, SNX9, RAB3D, EPOR, SWSAP1, PLPPR2, TMEM205, CCDC159, TSPAN16,
CC2D1A, SEC24A, FTMT, ELAVL3, NCRUPAR, MCCC2, RAVER1, ZNF653, MIR3188, JUND, DMGDH, UNC93A, ACOT12, SLC27A6, LYL1, CETN3, KANK3, MARCHF2, MIR3692, NLN, FDX2, ZRANB2-DT, RNF220, MINAR2, ZNF562,
RAB11B, INSL3, B3GNT3, SYNJ2-IT1, PODNL1, HLCS, ZNF257, LOC339622, KRTAP20-4, KRTAP20-1, ZNF812P, BRD4, S100Z, SLC25A16, RUFY2, CKMT2-AS1, ZCCHC9, PWP2, GATD3, KRTAP10-9, DNA2, LOC113230, TET1, SKP1, NHEG1,
HNRNPH3, IL20RA, TMED1, MIR199A1, FBN3, AIG1, LPA, KRTAP20-3, KRTAP20-2, KRTAP19-5, KRTAP10-10, SERINC5, ZNF287, MIR1273C, GCNT4, SLC1A7, RGMB-AS1, RGMB, ZNF676, FLJ46010, ZNF493, NSA2, KCNN1, COL5A3, MIR4999,
RAB11B-AS1, CRSP8P, MIR4327, KRTAP13-2, ARSB, ARRDC2, THBS4, LINC00664, KRTAP21-3, PART1, MTX3, WDR36, HEXB, MORC3, TSLP, LINC00320, ACTL9, LOC729658, LYSMD3, CLCNKB, GFM2, DTWD2, ENC1, GRIK1-AS2, KRTAP10-1,
MIR4280, COL11A1, CDC20, MPL, ELOVL1, TIE1, FAM151A, VIP, NR2F1, BRME1, CCDC124, MCTP1, TIAM1, IFT25, NACC1, TMEM125, MAN2A1, IPO13, ZBED3, SNORA47, CRHBP, AGGF1, LOC285740, C3P1, C1orf210,
ZNF557, ARTN, F2RL1, DSCAM-AS1, CAMLG, MIR5589, TRABD2B, DNMT1, ACOT11, KATNBL1P6, EPHA10, LOC100505555, LOC728637, ZNF43, S1PR2, SRSF11, LRRC40, MANEAL, MRPL4, CKMT2, SERAC1, PRPF38A, SSBP3-AS1, IL12RB1, MBD3L1,
MIR1244-2, ERI3, ERCC8, MTF1, C5orf24, TCP10L3, HS2ST1, FNIP1, ISOC1, ORC1, ZBED3-AS1, CAMK4, URB1, MIR4633, LINC00307, CLDN8, KRTAP21-2, KRTAP21-1, CNKSR3, MAP3K1, KRTAP10-8, DDX46, KCNN2, GTF2H5, LOC729995,
ANGPTL4, KRTAP10-3, SASH1, CRYZL1, ZNF738, YRDC, UPF1, ZNF714, ZNF558, ACP5, SIM2, AKAP8, AKAP8L, WIZ, MIR1470, MEGF10, SNAR-H, ZNF430, KLF2, VCAN, PTGER1, TSPEAR, C2orf81, DCTN1, DCTN1-AS1,
WDR54, HMGA1P8, IER2, CDKL3, CRTC1, EDIL3, STX10, POFUT2, SNCAIP, LDLR, KRTAP10-2, NANOS3, LRRC42, TUT4, COMMD10, FBN2, ZNF474, ZNF791, MIR4760, RASAL3, ZNF624, CCDC170, AKAP12, ZNF724, BTF3,
UTP15, SHFL, ANGPTL6, EPHX3, DEPDC1B, ANKRA2, C19orf53, INPP5B, TMEM174, CARTPT, ZSWIM4, ZNF559-ZNF177, PPP2CA, DOP1B, ZNF177, ZNF266, MIR3661, CLDN17, CDC42SE2, NDUFAF2, LOC641367, CRLF1, ZNF846, B4GALT2, CCDC24,
CC2D1B, PTPRF, PDE8B, MIR155, RGS17, LSM4, UBA52, REX1BD, LINC00515, ZNF559, MIR155HG, ZNF490, DPH2, ATP6V0B, OR7D2, MRAP, FKBP8, ELL, C1orf122, KRTAP26-1, MIR186, ZRANB2, KXD1, SNORA80A, CERKL,
MIR4322, COMP, PBLD, MIR5706, KLHL26, DMAP1, NREP-AS1, MRPL37, RPSA2, MRPL39, ZNF208, KRTAP10-4, LOC100128176, KRTAP10-5, ELOVL7, ZNF100, KRTAP24-1, KRTAP25-1, ST6GALNAC3, DMXL1, RAPGEF6, ZSWIM6, FAF1, SNORD98, MIR1254-1,
SMIM15, UCA1, RTKN, ADGRL4, KRTAP10-7, MIR181D, MIR181C, MIR24-2, MIR27A, MIR23AHG, MIR23A, ADGRV1, URB1-DT, ZNF254, ZNF431, ANKRD13C, OR10H1, MIR639, INO80B-WBP1, WBP1, MOGS, MRPL53, INO80B, CERS1, GDF1,
TMEM53, TCF7, TTC4, DNAJB1, ANGPTL8, DOCK6, TTLL2, KRTAP10-6, KRTAP23-1, KRTAP27-1, DSCAM, CHD1, LMNB1, PKN1, ABCG1, STARD4, FAM81B, DONSON, CSNK1G3, ZNF638-IT1, ZNF638, SETD9, COPE, LRRC7, FUCA2, PJA2,
IPO5P1, FOXD1, SKIC3, TMEM171, FBXO41, PERP, TXNDC15, KANK2, SELENOF, MRI1, YJU2B, STARD4-AS1, ADAT2, PEX3, FAM32A, LINC00317, RASGRF2, LOC729040, AP1M1, LOC100505841, DMRTB1, APP, ST3GAL3, LINC01140, LINC01233,
USP32P1, FAM106C, ZFYVE9, HSPA4, LOC644936, TCEANC2, TMEM59L, ZCCHC10, OR10H5, CBS, ZNF726, CCDC144A, LUCAT1, SPZ1, CCDC142, FOXE3, ZRANB2-AS1, ZNF560, GIPC1, DAB1, RAB8A, CBR3-AS1, LINC01547, SLC4A5, PIGP,
NDUFB7, NEUROD1, OR10H2, HIVEP2, ZNF681, SNRPGP15, ZNF136, TECR, OR7E24, ISYNA1, OR7D4, LOC100507662, OR10H3, ZNF699, RFFL, RAD51L3-RFFL, LOC100505878, LOC401286, DDX39A, CEP120, PRRC1, LBX2, PCGF1, LBX2-AS1, TTC31,
KRTAP8-1, CBR3, LOC100507406, EEF1AKMT1, ARRDC3-AS1, ARSK, SMYD5, PRADC1, ARHGEF28, SF3B5, LDLRAD1, TMEM59, MIR4781, PARS2, TTC3, LINC00160, ZNF625, AK4, HYMAI, TTC22, CIMAP2, DSCR8, EPB41L4A, UBE2B, ZNF85,
EFNA5, CCT7, FOXD2, FOXD2-AS1, SLC5A9, OLIG3, MTMR6, RAD51D, PGPEP1, ZNF121, SAR1B, HSH2D, SLC44A5, ZNF426, CFAP57
